Gene set: Salivary Gland Inflammation MP:0001870
Species: Mus musculus
Database: Enrichr library MGI Mammalian Phenotype Level 4 2024
Set type: genes associated with a phenotype
Resource: http://www.informatics.jax.org/

Genes (32):
Aire Ccnt1 Ccr7 Ctsb Ctsl Ctss Cyp19a1 E2f1 Fas Fcgr2b Foxo3 Foxp3 Il12rb2 Il2 Il2ra Il4 Lat Mark2 Mbd2 Mtus1 Id3 Pip4k2c Polb Prkdc Ptpn6
Relb Slc33a1 Socs1 Tgfb1 Tlr7 Trex1 Xcl1
